GO term: negative regulation of vesicle fusion
Species: Rattus norvegicus
Database: Gene Ontology annotations
Description: Any process that stops, prevents, or reduces the frequency, rate or extent of vesicle fusion.
Identifier: GO:0031339
Synonyms: down regulation of vesicle fusion; down-regulation of vesicle fusion; downregulation of vesicle fusion
Parent terms: is a negative regulation of organelle organization; is a regulation of vesicle fusion; is a negative regulation of transport
Regulates: negatively regulates vesicle fusion
Child terms with annotated genes: negative regulation of SNARE complex assembly (4)
Aspect: biological process
Evidence codes: IDA direct assay; IEA electronic annotation; IMP mutant phenotype; ISO sequence orthology

Genes annotated directly (4):
- Tbc1d4 (TBC1 domain family, member 4): involved in, IMP PMID:21454690
- Abhd17a (abhydrolase domain containing 17A, depalmitoylase): involved in, IEA; ISO
- Coro1a (coronin 1A): acts upstream of or within, ISO
- Syt4 (synaptotagmin 4): involved in, IDA PMID:18508778; IDA PMID:20688915

Further genes annotated to more specific terms (4):
Ankrd27 Prrt2 Stxbp1 Trim9
